Transcription factor: PRDM5 (PR/SET domain 5)
Species: Homo sapiens
Database: ChEA3 tissue library, upper GI
Content: genes co-expressed with the factor in samples of this tissue

Co-expressed genes (300):
HNRNPA1P54, AC109486.1, ZNF121, COL8A1, PDGFA, CFAP69, NPM1P40, SAG, RPAP2, HLA-DQA1, BCDIN3D, MAB21L3, RP11-113I24.1, REL, DSEL, CHST5, CYP46A1, MIPOL1, CNNM2, CACNA1A, GPR85, WDPCP, ORC6, DCUN1D3, XAF1,
GDPGP1, PTGIR, OPHN1, TTC7B, TMEM212, GABBR2, CTD-2062F14.2, MTHFD2P1, TMEM45A, RP11-325O24.5, KCNJ3, NOPCHAP1, DPPA4, SDC3, SLC35E3, L2HGDH, HEPACAM, CHST12, KIAA1328, ZC3H11D, CLN5, PCDHA4, FGF23, NCALD, TIMM50,
ZNF557, PARP15, FBXL18, FSIP2, IL5RA, SENP2, CCDC122, SSH1, FAM228B, CYSLTR1, PGBD4, PPM1N, KCNE4, CFAP54, CD47, AC004057.1, PRRG3, MINAR2, KLRD1, MTRFR, ZNF471, SCLY, AC073333.1, AC008914.1, ZNF397,
ADAM32, KYNU, BTBD9, FTO, ASB3, AL136097.1, PARD6B, ABCC9, CAMK2B, FBXO15, NEDD4, MIX23, RPGRIP1, PCDHB1, LRRC69, CPEB1, EFR3B, TRIM72, TRAPPC3L, KLHL34, LCMT2, IGHVII-30-43, CCDC169, FCRL5, GNRHR2,
FRK, ZBTB8B, C2CD3, LRAT, CNKSR2, GPR137C, ASTN2, HS3ST3B1, DCD, PUS7L, INTU, PLCE1, YIPF4, KPNA5, MAFF, LMOD3, SPTLC3, ZNF83, SHISA9, RILPL1, KLLN, UBTFL9, SCYL3, ZNF333, SCIN,
FAM241A, PPM1K, RP11-749H20.3, HIF3A, ZNHIT1, TMEM106B, LCLAT1, NEGR1, HTN1, LRRC37A, CDH6, ANK3, MCF2L2, ZSWIM1, ZNF37A, RP3-428A13.1, ERCC4, ZNF70, ZBTB20, FYB2, SUZ12P1, ZNF100, AC006509.7, CCDC144A, PLA2R1,
TTC39C, GBP1P1, RPS6KA5, MTO1, SOX11, TBC1D8B, FOXP1, SINHCAFP3, XRCC2, UBE2W, AC009299.4, TRIM38, GRAMD4P3, RP4-569D19.5, SYT14, ZNF426, SRGAP2B, ACSM2A, RP11-217O12.1, AC008686.1, DDHD1, SRD5A1, TFPI, ZNF280B, KLHL7,
ARHGAP28, H3P6, TPH2, TNFRSF13C, GPM6A, ZSCAN30, RAD52, SULT1A1, RIC8B, AC073476.1, NABP1, WNT3, USP8, RP11-628J14.1, SOD2, CFLAR, MSR1, MLLT3, FAM107A, RASA4, FAM111B, TPRXL, SPPL2A, SCAND2P, NAV3,
ZNF26, RGS12, Z97634.3, GPALPP1, POTEM, TRIM73, NUDT6, GCNT4, SENP5, ZNF37BP, RP11-229P13.2, CCDC144BP, ORC4, N4BP2L2, HSPA4, ZNF268, TPH1, ADAMTSL3, ADAMTS4, HMGN1P14, AC009060.1, KIR3DX1, NEUROD2, KCNV1, SLFN12L,
SZT2, LINC02898, LRTM1, LPIN1, ATP5F1A, RP3-455H14.1, IREB2, POTEC, MMS22L, SHOX, FGF12, ATP9B, ZNF445, RP11-290O12.1, DNMT3A, ATRX, ATXN3, PLA2G4C, SCD5, RPS4XP5, AC008810.1, AL135745.1, PLEKHA3, RPS6P7, REXO1L1P,
RP11-536C10.3, MYOG, HINFP, ZNF302, USP33, FGF8, MYO9A, SLC25A16, ARID5B, MIA2, CARD8, SPATA17, SLC2A4, SPINK9, CCDC90B, SLC3A1, BICC1, SMAD2, ZNF774, ARHGEF26, ZBTB8A, AF111168.1, RNASEH2B, ZNG1C, HELB,
BROX, SFI1, TTC39B, RP11-93O17.2, PSG2, FADS3, MYO15A, APOOL, SLC30A7, SLC60A2P1, RP11-484L7.1, OR5AK3P, TRIM41, ZNF224, NTNG1, HTRA4, EIF4E, RP11-124L9.2, WIPF3, RP11-354K4.1, GJD2, NFX1, TFDP2, STK3, PEAK1
